Organism: Rattus norvegicus
Source: Gene Ontology annotations
Aspect: biological process
Further genes annotated only to more specific terms: 381
Evidence codes: IEA electronic annotation; IEP expression pattern; ISO sequence orthology; ISS sequence or structural similarity

Genes annotated directly (15):
- Slc8a2 (solute carrier family 8 member A2): involved in, IEP PMID:12502534
- Lhx1 (LIM homeobox 1): involved in, IEA; ISO
- Nrgn (neurogranin): involved in, IEP PMID:8783271
- Six3 (SIX homeobox 3): acts upstream of or within, ISO | involved in, ISO
- Hes5 (hes family bHLH transcription factor 5): acts upstream of or within, ISO | involved in, ISS
- Erbb4 (erb-b2 receptor tyrosine kinase 4): involved in, IEP PMID:12571115; IEA
- Oxtr (oxytocin receptor): involved in, IEP PMID:11021977
- Scn5a (sodium voltage-gated channel alpha subunit 5): involved in, IEP PMID:22331407
- Avpr2 (arginine vasopressin receptor 2): involved in, IEP PMID:11021977
- Avpr1a (arginine vasopressin receptor 1A): involved in, IEP PMID:11021977
- Slc8a1 (solute carrier family 8 member A1): involved in, IEP PMID:12502534
- Fezf2 (Fez family zinc finger 2): acts upstream of or within, ISO | involved in, ISO
- Fezf1 (Fez family zinc finger 1): involved in, IEA; ISO
- Slc8a3 (solute carrier family 8 member A3): involved in, IEP PMID:11036162
- Fas (Fas cell surface death receptor): involved in, IEP PMID:10024361

Genes annotated directly: acts upstream of or within, ISO (20):
Afdn Bmp2 Bmp4 Cdh2 Cdk5 Emx1 Fgf8 Gli3 Gmppa Hes1 Ift88 Kat2a Lhx2 Ncor2 Nkx2-1 Pfdn1 Rfx4 Rpgrip1l Slc1a2 Tctn1

Genes annotated directly: involved in, IEA (6):
Plxna4, Egfr, Csf1r, Drd2, Plxna3, Pax6

GO term: telencephalon development
The process whose specific outcome is the progression of the telencephalon over time, from its formation to the mature structure. The telencephalon is the paired anteriolateral division of the prosencephalon plus the lamina terminalis from which the olfactory lobes, cerebral cortex, and subcortical nuclei are derived.
Identifier: GO:0021537
Synonyms: cerebrum development
Parent terms: is a animal gross anatomical part developmental process; part of forebrain development
Child terms with annotated genes: pallium development (308); subpallium development (31); lateral ventricle development (14); anterior commissure morphogenesis (8); telencephalon regionalization (16); olfactory lobe development (57); telencephalon cell migration (74); corpus callosum development (37)
